Relations of Homo sapiens SAE1 in curated interaction databases, through Pathway Commons

SAE1 interacts with AARS1 (BioGRID) [PMID 22863883]; ABCD3 (BioGRID) [PMID 35271311]; ABCE1 (BioGRID) [PMID 25659154]; ACE2 (BioGRID) [PMID 34709727]; ACTA1 (BioGRID) [PMID 35831314]; ADSL (BioGRID) [PMID 22863883]; AGTR1 (IntAct/BioGRID) [PMID 28298427]; APP (BioGRID) [PMID 21832049]; ATF1 (BioGRID) [PMID 25192599]; BAG3 (BioGRID) [PMID 23824909]; BAP1 (BioGRID) [PMID 35446349]; BCL6 (IntAct/BioGRID) [PMID 16147992]; BRD4 (BioGRID) [PMID 32416067]; BSG (BioGRID) [PMID 34709727]; C1QTNF2 (BioGRID) [PMID 33961781]; CALCOCO2 (BioGRID) [PMID 35831314]; CALU (BioGRID) [PMID 22863883]; CFTR (IntAct/BioGRID) [PMID 26618866, 36012204]; CPNE5 (BioGRID) [PMID 33961781]; CRX (IntAct/BioGRID) [PMID 32296183]; CTSC (IntAct/BioGRID) [PMID 26496610]; CUL5 (BioGRID) [PMID 22863883]; CYP1B1 (IntAct/BioGRID) [PMID 17353931]; DAXX (BioGRID) [PMID 32545337]; DCTN2 (BioGRID) [PMID 35271311].
SAE1 interacts with DHPS (BioGRID) [PMID 22863883]; DNM1L (IntAct/BioGRID) [PMID 29128334]; DPP9 (BioGRID) [PMID 22863883]; DUSP28 (BioGRID) [PMID 28675297]; E2F1 (BIND) [PMID 12808131]; E2F4 (BioGRID) [PMID 35253629]; EDEM3 (BioGRID) [PMID 28366632]; EGLN3 (BioGRID) [PMID 26972000]; EIF3D (BioGRID) [PMID 35271311]; EIF5 (BioGRID) [PMID 35271311]; ERCC6 (BioGRID) [PMID 31722399]; ESRRA (IntAct) [PMID 18063693]; ESRRG (IntAct) [PMID 18063693]; ETV4 (BioGRID) [PMID 19307308]; ETV6 (BioGRID) [PMID 32296183]; EWSR1 (BioGRID) [PMID 24999758]; EZH2 (BioGRID) [PMID 36517590]; FAF2 (IntAct/BioGRID) [PMID 22119785]; FBXW7 (BioGRID) [PMID 33658012]; FH (IntAct/BioGRID) [PMID 30021884]; FKBP4 (IntAct/BioGRID) [PMID 17353931]; FOXP1 (BioGRID) [PMID 32296183]; FRG1BP (BioGRID) [PMID 26344197]; FURIN (BioGRID) [PMID 34709727]; FUS (BioGRID) [PMID 25192599].
SAE1 interacts with GDF15 (IntAct/BioGRID) [PMID 26496610]; HDAC4 (BioGRID) [PMID 27684187]; HDLBP (BioGRID) [PMID 36244648]; HERC5 (BioGRID) [PMID 35671810]; HNRNPH1 (BioGRID) [PMID 26760575]; HSPA1A (BioGRID) [PMID 25027693]; HSPA1B (BioGRID) [PMID 25027693]; HSPA2 (BioGRID) [PMID 25027693]; HSPA7 (BioGRID) [PMID 25027693]; IKBKE (IntAct) [PMID 17353931]; IL3RA (IntAct/BioGRID) [PMID 21988832]; KPNA2 (BioGRID) [PMID 35271311]; KPNA3 (BioGRID) [PMID 35271311]; KPNB1 (BioGRID) [PMID 35271311]; LPP (BioGRID) [PMID 22863883]; LRRK2 (IntAct/BioGRID) [PMID 31046837]; MAD2L2 (IntAct/BioGRID) [PMID 29656893]; MAPT (IntAct) [PMID 35063084]; MAX (BIND) [PMID 12808131]; MCM3 (BioGRID) [PMID 22863883]; MEOX2 (BioGRID) [PMID 32296183]; MRPL46 (BioGRID) [PMID 35831314]; MRPL48 (BioGRID) [PMID 35831314]; MYC (BIND/BioGRID) [PMID 12808131, 29467282]; NFS1 (BioGRID) [PMID 35831314].
SAE1 interacts with NFYC (IntAct/BioGRID) [PMID 32296183]; NMNAT1 (BioGRID) [PMID 35271311]; NPLOC4 (BioGRID) [PMID 22863883]; NR2C2 (BioGRID) [PMID 30463901]; NRP1 (BioGRID) [PMID 34709727]; NTRK1 (BioGRID) [PMID 25921289]; OFD1 (IntAct/BioGRID) [PMID 26638075]; OSGEP (BioGRID) [PMID 22863883]; PANK4 (BioGRID) [PMID 22863883]; PAX5 (IntAct/BioGRID) [PMID 32296183]; PAX6 (IntAct/BioGRID) [PMID 32296183]; PAX8 (IntAct/BioGRID) [PMID 32296183]; PDE12 (BioGRID) [PMID 22863883]; PLEKHA4 (BioGRID) [PMID 31091453]; PPP2R5E (BioGRID) [PMID 22863883]; PQBP1 (IntAct/BioGRID) [PMID 26496610]; PRKN (BioGRID) [PMID 35256949, 35987950]; PSMB6 (BioGRID) [PMID 26344197]; PTK2 (IntAct/BioGRID) [PMID 21988832]; RAF1 (BioGRID) [PMID 36244648]; RANGAP1 (BioGRID/HPRD) [PMID 9920803, 22863883]; RBM4 (BioGRID) [PMID 35271311]; RHOF (BioGRID) [PMID 31871319]; RHOH (BioGRID) [PMID 31871319]; RIGI (BioGRID) [PMID 32513696].
SAE1 interacts with RPRD1B (BioGRID) [PMID 22863883]; SMARCB1 (IntAct) [PMID 30108113]; SOD1 (IntAct/BioGRID) [PMID 29128334]; SPRTN (BioGRID) [PMID 33567341]; SRP14 (BioGRID) [PMID 22863883]; STING1 (IntAct) [PMID 29251827]; SUMO1 (IntAct/DIP/BioGRID) [PMID 12924945, 15660128, 18063693, 20164921, 26226295, 35271311 and 1 more]; SUMO2 (IntAct/BioGRID/HPRD) [PMID 16620772, 18063693, 26496610, 32786267]; SUMO3 (IntAct/BioGRID/HPRD) [PMID 12924945, 17353931, 26344197, 35271311]; TAF1 (BIND) [PMID 12808131]; TP53 (IntAct) [PMID 15327968]; TP53RK (BioGRID) [PMID 22863883]; TPD52L2 (BioGRID) [PMID 22863883]; TRAF6 (IntAct) [PMID 17353931]; TRIM28 (BioGRID) [PMID 29955894]; TRIM3 (BioGRID) [PMID 34508066]; TRIM35 (BioGRID) [PMID 33961781]; TRIM67 (BioGRID) [PMID 36215168]; TRMT10A (BioGRID) [PMID 22863883]; TXNDC9 (BioGRID) [PMID 35831314]; TYMS (BioGRID) [PMID 26344197]; UBA2 (BIND/IntAct/DIP/BioGRID/HPRD) [PMID 9920803, 10187858, 10217437, 15546615, 15660128, 16189514 and 15 more]; UBD (BioGRID) [PMID 31575873]; UBE2E3 (HPRD) [PMID 10187858]; UBE2I (IntAct/BioGRID/HPRD) [PMID 9920803, 12641448, 15229330, 17353931, 18063693, 19250909 and 8 more].
SAE1 interacts with UBE2M (BioGRID) [PMID 26344197, 28581483]; UBE3A (BioGRID) [PMID 29511261]; UBQLN2 (BioGRID) [PMID 30442662]; UNC119B (BioGRID) [PMID 35831314]; UNC79 (BioGRID) [PMID 17353931]; USP39 (BioGRID) [PMID 25027693]; USP5 (BioGRID) [PMID 35831314]; WAS (BioGRID) [PMID 26261240]; WDR4 (BioGRID) [PMID 22863883]; YWHAE (BioGRID) [PMID 23472066]; ZNF521 (BioGRID) [PMID 32296183]; ZNRF4 (BioGRID) [PMID 32614325]; ZRANB1 (BioGRID) [PMID 35944360].
SAE1 is in a complex with SUMO1 (CORUM) [PMID 9920803]; UBA2 (IntAct/CORUM) [PMID 9920803, 14681455, 19352404].